Phenotype: abnormal eye morphology
Species: Xenopus tropicalis
Database: Xenbase phenotype annotations
Description: Any unspecified morphological anomaly of the eye, such as, for example, abnormal shape or colour.
Identifier: XPO:0101817
Synonyms: abnormal morphology of eye

Genes whose perturbation gives this phenotype (12):
- acbd6 (acyl-CoA binding domain containing 6): morpholino injection PMID:17112317; CRISPR PMID:37951597
- clk3 (CDC like kinase 3): morpholino injection PMID:34146908
- crx (cone-rod homeobox): morpholino injection PMID:25005894
- eed (embryonic ectoderm development): morpholino injection PMID:17112317
- gsc (goosecoid homeobox): morpholino injection PMID:25005894
- hps6 (HPS6, biogenesis of lysosomal organelles complex 2 subunit 3): TALEN PMID:27595926
- hspb1 (heat shock protein family B (small) member 1): morpholino injection PMID:32420594
- lhx1 (LIM homeobox 1): morpholino injection PMID:25005894
- otx2 (orthodenticle homeobox 2): morpholino injection PMID:25005894
- pax9 (paired box 9): CRISPR PMID:32813698
- vegt (vegt protein): morpholino injection PMID:17112317
- zmym2 (zinc finger MYM-type containing 2): morpholino injection PMID:32891193
